Organism: Xenopus tropicalis
Source: Gene Ontology annotations
Aspect: biological process
Evidence codes: IBA biological aspect of ancestor

Genes annotated directly (1):
- etf1 (eukaryotic translation termination factor 1): involved in, IBA

GO term: cytoplasmic translational termination
The process resulting in the release of a polypeptide chain from the ribosome in the cytoplasm, usually in response to a termination codon.
Identifier: GO:0002184
Parent terms: is a translational termination; part of cytoplasmic translation
